Organism: Mus musculus
Source: Gene Ontology annotations
Aspect: biological process
Evidence codes: IEP expression pattern; IGI genetic interaction; IMP mutant phenotype

Genes annotated directly (12):
- Gdf3 (growth differentiation factor 3): acts upstream of or within, IMP PMID:16368929
- Id3 (inhibitor of DNA binding 3): involved in, IEP PMID:7655079
- Sox9 (SRY (sex determining region Y)-box 9): involved in, IEP PMID:9119111
- Noto: acts upstream of or within, IMP (results in development of notochord) PMID:13837681; IMP (results in development of notochord) PMID:15231714; IMP (results in development of notochord) PMID:15550757; IMP (results in development of tail) PMID:15550757; 4 more
- Tead2 (TEA domain family member 2): acts upstream of or within, IGI with Tead1 (results in development of notochord) PMID:18332127; IGI with Yap1 (results in development of notochord) PMID:18332127
- Stil (Scl/Tal1 interrupting locus): acts upstream of or within, IMP (results in development of notochord) PMID:10385121
- Col2a1 (collagen, type II, alpha 1): involved in, IEP PMID:9119111
- T (brachyury, T-box transcription factor T): acts upstream of or within, IMP (results in development of notochord) PMID:15384171; IMP (results in development of notochord) PMID:8155581; IMP (results in development of embryo) PMID:8293872
- Tead1 (TEA domain family member 1): acts upstream of or within, IGI with Yap1 (results in development of notochord) PMID:18332127; IGI with Tead2 (results in development of notochord) PMID:18332127
- Yap1 (yes-associated protein 1): acts upstream of or within, IGI with Tead1 (results in development of notochord) PMID:18332127; IGI with Tead2 (results in development of notochord) PMID:18332127
- Cobl (cordon-bleu WH2 repeat): involved in, IEP PMID:7586755
- Nckap1 (NCK-associated protein 1): acts upstream of or within, IMP (results in development of notochord) PMID:16831833

Further genes annotated to more specific terms (11):
Crb2, Efna1, Epha2, Gli1, Gli2, Kdm6a, Nog, Ppp1r35, T2, Wnt11, Wnt5a

GO term: notochord development
The process whose specific outcome is the progression of the notochord over time, from its formation to the mature structure. The notochord is a mesoderm-derived structure located ventral of the developing nerve cord. In vertebrates, the notochord serves as a core around which other mesodermal cells form the vertebrae. In the most primitive chordates, which lack vertebrae, the notochord persists as a substitute for a vertebral column.
Identifier: GO:0030903
Parent terms: is a embryonic organ development
Child terms with annotated genes: notochord morphogenesis (13); notochord cell differentiation (1)
